# OPM2_HAEMATOPOIETIC_AND_LYMPHOID_TISSUE

Organism: Homo sapiens
Source: Harmonizome dataset CCLE Cell Line Proteomics
Set type: cell line
Association: gene-cell line associations by differential expression of genes across cell lines
Measurement: protein expression by mass spectrometry

Plasma Cell Myeloma cell line (Cancer Cell Line Encyclopedia)

Genes (313):
WDR45B, ZKSCAN1, RXYLT1, F3, RAB32, CDA, BHLHE41, ATXN7L3B, THY1, ATP9A, P4HA2, CSNK1G3, HDGFL3, SLC52A2, PAWR, RPL34, RALA, SLC27A3, CAMKMT, RAB31, AKT3, KDM5B, NHERF2, PANK1, GNAI3,
TSPYL5, PGPEP1, FABP7, ZNF706, TASP1, AHSA1, PIAS3, CAV2, DDX52, CLASP1, HDHD3, VSIR, PLP2, NDUFAF2, CEP72, AIFM2, S100B, SPG21, TDG, COX7C, RPL5, TRO, PEX2, SLC6A6, POLR1C,
GATAD1, SLF2, HLA-DMB, TMEM185B, OCLN, SYTL5, TMEM245, NDUFB9, RPRD1B, GMPR, PARP14, MGAT5, GPR107, ATF3, CLDND1, CNTNAP1, CDKN1A, TINF2, TSG101, TXLNA, CAVIN2, CDKN2C, MT1G, CCAR1, ITSN1,
MSH3, PRDM10, KBTBD4, DPP3, PCDHB8, NCOR2, CPD, SGPP1, PGAP1, RBM18, DHRSX, GLS, DENND11, KRT82, ARPIN, KPNA2, KIAA1549, DSC2, ACTL6A, ERGIC3, NADK, SLC5A3, EIF3G, INF2, RAB11FIP3,
UBQLN2, FSTL1, DTYMK, H1-2, OPHN1, POGLUT3, TAF12, RETREG2, FAHD1, CLEC16A, PSMC6, RNASET2, NNT, CMC4, FOXP1, TSPAN10, CHTF8, RBMS2, ARHGEF17, GTPBP6, KAT7, NIFK, SRSF9, SYNGR2, GSTM3,
RLIM, GPSM1, TRAF4, RAB5A, RAB11FIP5, PSMB1, CEACAM6, SCAF8, DNASE1L1, CTSB, ATP12A, STEAP1, GLO1, TOR1AIP2, EIF3L, AHCYL1, FKBP15, CTSH, PSMD9, SUGP1, ACO2, JADE2, XPC, NACA, HLA-DPA1,
NPNT, MED1, SH2D4A, BSDC1, NRGN, BTN3A3, IFIT1, MTERF1, RSL1D1, RPL29, ZNF316, DPM3, REEP3, KIAA1191, PSEN1, PFKL, CARNMT1, CYP20A1, COG4, POLE3, NDFIP1, ZC3HAV1L, RBBP5, TRAK1, CEP120,
TECPR2, YAF2, ETFA, PSAP, ARRB1, PICK1, CYP2S1, RPS26, DLG5, MGAT4B, SEMA7A, PML, EMSY, PCGF1, UTP14A, EARS2, ARID1B, SLC5A6, ZNF597, GOLM1, RRP7A, PNPT1, CAB39L, BCLAF1, PROX1,
APAF1, OAS3, RBM22, DBT, ARL8A, RAB1A, HECTD1, TICAM1, CEP164, PTDSS2, CCDC175, ZBTB24, ALG6, USP10, GNG10, CC2D1A, HLA-B, LPGAT1, RNF10, YARS1, PUM3, LPCAT2, NOVA2, POLR3K, MED9,
PAPOLA, CRYM, PODXL, VWA8, NUDT9, SMCHD1, PRUNE1, SWAP70, FOXK1, SPIN2B, ALCAM, EPS8L1, UQCRC2, SEC11A, SERPINF2, UQCR10, GNPTG, ABHD17C, PTBP3, KNTC1, ACBD6, SEPTIN7, PFN2, MSMO1, PPCS,
SLC19A1, HEATR3, ZBED1, RAB27A, NIBAN2, MRPS28, MYOF, IKBIP, VTI1B, ARFGEF2, SNRPD2, MSANTD4, MPZL2, CDH1, FBRSL1, NACA4P, ABCE1, CHCHD3, SNX14, LYAR, RBSN, FTH1, NUDT19, ZBTB43, CEP41,
SRSF7, MAFG, CORO1B, CHCHD7, RBCK1, METTL5, PDIA6, SIK2, SEC62, ABI1, TTPAL, SAPCD2, IDH3B, LPIN3, MRNIP, LOXL3, EEF1A2, AIF1L, YBX2, PKLR, EIF4A1, DDR1, FASN, CNOT3, SEMA3B,
RTN3, NPC2, PI4K2B, RILPL2, PLEC, NDUFB11, NDUFA13, PRDM15, THOC6, TMEM126A, MORC3, FAM204A, PLD1

Link: https://depmap.org/portal/cell_line/OPM2_HAEMATOPOIETIC_AND_LYMPHOID_TISSUE
